Transcription factor: ZNF354A (zinc finger protein 354A)
Species: Homo sapiens
Database: ChEA3 tissue library, all tissues
Content: genes co-expressed with the factor in samples of this tissue

Co-expressed genes (300):
POM121L4P, ADAM21P1, TMX3, CLLU1-AS1, AP5M1, RP11-486B10.4, IGBP1P3, YEATS4, PROSER2, AC138035.3, RP11-1036E20.7, RP11-374M1.10, TAS2R20, PUDP, TNPO1P3, ACTG1P23, FAM120C, PGAM1P10, MATK, EIF4EP3, AL161905.1, AC011242.5, GS1-115G20.2, AC092664.1, RPL23AP20,
MTCO1P1, CGGBP1, TCP10L3, SRMS, ERVV-2, SLC17A1, RP11-545A16.3, RPL7P55, C4orf50, KRT16P1, RP3-408N23.4, HMGB2P1, RP11-569D9.5, RP11-421K23.1, RP11-390G14.1, ZCRB1, ZNF236, MAP2K1P1, ABHD14B, DNM1P34, LNPEP, DAP3, CFAP68, RP11-472F14.4, RP11-141C7.3,
KRT18P13, SPATS1, MTND3P22, GAS2L1P2, GLDCP1, NCBP2, WDFY2, OFD1P6Y, AC116050.1, SLC35G3, CENPVL3, ALG1L15P, AACSP1, CSAG4, PGLYRP4, RP11-211N8.6, RPS2P6, PKMP1, EGFL7, RP11-188I24.1, RP11-668G10.2, SEL1L2, ZNF586, RP11-203L2.3, RP11-672L10.5,
SLC34A1, TRAV18, RP11-311D14.1, MMP21, MARK2P4, LAPTM4B, SNX19P3, MTCO1P14, ANKRD18DP, CKAP2P1, TBC1D3P1, RP11-19N8.2, CLEC2L, AC012358.4, RPS3AP25, AC018463.5, BRF1, RPS3AP41, CCDC117, ZNF727, AC139085.2, EIF4BP5, RPAP1, REXO1L12P, XPO4,
UBL3, EEF1GP4, RP11-137J7.3, SETP10, MBD3, GALNTL5, RSPO4, FAIM, RP11-244F12.1, RPS17P5, RBPJP6, ZBTB45, RP4-800G7.1, WWC3, CTD-3105H18.4, CRLF3, FAM197Y7, CTPS2, UGT2B28, REXO1L6P, RP11-959F10.5, CT476828.20, SUPT3H, NENF, RPL12P37,
ATP5PBP7, TPT1P6, CRTC3, ALDH16A1, CTB-16J4.1, TPRN, SMIM35, SEPTIN7P9, PCDHGB9P, KRT18P7, CLUL1, DUX4L19, NCOR1P1, CHD1L, RP11-368M16.3, ZAN, BMS1P3, TRIM51BP, CROCCP2, LEPROT, RP11-69L16.5, VSTM5, TRPV2, KLF12, RPS3AP5,
ZNF557, AC010733.5, IL17RE, RP11-344P13.3, SUCLA2P1, DNAJB5P1, MTCYBP14, FAM197Y3, IRF2, RP5-828K20.1, MRPL51, CTD-3006G17.2, FYRD1, RP4-742C19.12, FNBP1, RP11-678L1.1, THOP1, C8orf44-SGK3, POU2AF2, CRLF2, SSR2, SETD4, TACR3, GOLGA8T, KCNG3,
DNAJC2, LYPLA1, OTUD5, CATSPERQ, SLC16A7, SPRED1, RP11-367G18.2, FAM117A, CTD-3018O17.6, SDR16C5, BOLA2P2, RP11-578F21.1, RPS3AP47, AC016582.2, OTOG, BMS1P17, RPL7P44, RP3-486I3.4, CTC-451P13.1, RPGRIP1, VPS37B, ZNF723, MADCAM1, GSG1, MTRR,
AC010468.1, ZNF676, OTOA, IQUB, MYB, ATXN7L1, DUX4, RRP8, RPS4XP6, RPS3AP6, PDLIM1P4, RP11-631M6.3, PLEKHG7, RPS4XP13, NXPE1, CNGB3, RPL17P50, TBC1D3P2, ZNF260, TVP23CP1, GPR179, SLC45A4, SLC25A38, CDK19, GET3,
DYTN, MBLAC1, RP11-543B16.1, ACSM1, ELF2, RPSAP11, CDC42SE2, SLC35F4, BEND3P1, EEF1B2P3, RP11-778D9.4, RP11-20O24.4, RP11-308D16.2, RP11-17M15.2, ADRA1A, YY2, KLHL3, SPATA2, BX255923.2, ST13, LATS2, ZDHHC13, LRRC18, PDZD9, DRD1,
RPL7P1, LRTM1, MT-ND1, RP11-1029M24.1, XAGE5, SYT15, CBX3P9, RPL7P32, ACTG1P17, AC009299.4, FAM78B, ELMOD1, SERPINB1, MTHFSD, SRRT, UBA2, ETFA, RLIMP1, RPS4XP2, JADE2, SEPTIN14, BRD7P2, TSN, FBXW10B, ADIPOR2,
PRKAG3, CDK15, ENOX1, RP11-385D13.1, R3HDM2, RPL7P47, GNGT1, RP11-114H23.3, ST20-MTHFS, RP1L1, STEAP1B, RP11-140L24.3, AC009487.6, RPS18P6, CIAPIN1P, RP11-203F10.6, RPL9P25, ACTL11P, EFCAB3, PRR29, PDRG1, SLC22A20P, PTPRVP, ASB15, PES1
